Organism: Gallus gallus
Source: Gene Ontology annotations
Aspect: biological process
Evidence codes: IEA electronic annotation

Genes annotated directly (1):
- ADIPOQ (adiponectin, C1Q and collagen domain containing): involved in, IEA

Further genes annotated to more specific terms (3):
- ANXA1 (annexin A1)
- PIK3CD (phosphatidylinositol-4,5-bisphosphate 3-kinase catalytic subunit delta)
- SIRT1 (sirtuin 1)

GO term: positive regulation of myeloid cell apoptotic process
Any process that activates or increases the frequency, rate, or extent of myeloid cell apoptotic process.
Identifier: GO:0033034
Synonyms: up regulation of myeloid cell apoptosis; up-regulation of myeloid cell apoptosis; upregulation of myeloid cell apoptosis
Parent terms: is a regulation of myeloid cell apoptotic process; is a positive regulation of apoptotic process
Regulates: positively regulates myeloid cell apoptotic process
Child terms with annotated genes: positive regulation of neutrophil apoptotic process (2); positive regulation of macrophage apoptotic process (1)
